# dopachrome isomerase activity

Organism: Xenopus laevis
Source: Gene Ontology annotations
Aspect: molecular function
Evidence codes: IEA electronic annotation

Catalysis of the reaction: L-dopachrome = 5,6-dihydroxyindole-2-carboxylate.

Genes annotated directly (2):
- mif.L (macrophage migration inhibitory factor L homeolog): enables, IEA
- dct.L (dopachrome tautomerase L homeolog): enables, IEA

Identifier: GO:0004167
Synonyms: dopachrome delta-isomerase activity
Parent terms: is a intramolecular oxidoreductase activity, transposing C=C bonds
